# positive regulation of RNA splicing

Organism: Xenopus tropicalis
Source: Gene Ontology annotations
Aspect: biological process
Evidence codes: IBA biological aspect of ancestor; IEA electronic annotation; ISS sequence or structural similarity

Any process that activates or increases the frequency, rate or extent of RNA splicing.

Genes annotated directly (5):
- dyrk1a (dual specificity tyrosine-(Y)-phosphorylation regulated kinase 1A): involved in, IBA
- ern1 (endoplasmic reticulum to nucleus signaling 1): acts upstream of or within, IEA
- ern2 (endoplasmic reticulum to nucleus signaling 2): acts upstream of or within, IEA
- habp4 (hyaluronan binding protein 4): involved in, IBA
- rbm22 (RNA binding motif protein 22): acts upstream of or within, ISS

Further genes annotated to more specific terms (1):
- celf4 (CUGBP, Elav-like family member 4)

Identifier: GO:0033120
Parent terms: is a positive regulation of gene expression; is a regulation of RNA splicing
Regulates: positively regulates RNA splicing
Child terms with annotated genes: positive regulation of mRNA splicing, via spliceosome (1)
